# bromocriptine

Organism: Homo sapiens
Source: DrugCentral

Targets (21):
- DRD1 (dopamine receptor D1): agonist; pKi 6.2; gpcr
- HTR2B (5-hydroxytryptamine receptor 2B): pKi 7.3; gpcr
- HTR1B (5-hydroxytryptamine receptor 1B): pKi 6.5; gpcr
- CYP3A4 (cytochrome P450 family 3 subfamily A member 4): pIC50 5.699; enzyme
- ADRA2A (adrenoceptor alpha 2A): pKi 8; gpcr
- HTR2A (5-hydroxytryptamine receptor 2A): pKi 7; gpcr
- ADRA1A (adrenoceptor alpha 1A): pKi 8.38; gpcr
- ADRA1B (adrenoceptor alpha 1B): pKi 8.86; gpcr
- ADRA2B (adrenoceptor alpha 2B): pKi 7.5; gpcr
- DRD4 (dopamine receptor D4): antagonist; pKi 6.4; gpcr
- HTR6 (5-hydroxytryptamine receptor 6): agonist; pKi 7.5; gpcr
- ADRB2 (adrenoceptor beta 2): pKi 6.13; gpcr
- DRD3 (dopamine receptor D3): agonist; pKi 7.5; gpcr
- DRD2 (dopamine receptor D2): agonist; mechanism of action; pKi 9.7; gpcr
- ADRA1D (adrenoceptor alpha 1D): pKi 8.55; gpcr
- HTR2C (5-hydroxytryptamine receptor 2C): pKi 6.1; gpcr
- ADRA2C (adrenoceptor alpha 2C): pKi 7.6; gpcr
- DRD5 (dopamine receptor D5): agonist; pKi 6.3; gpcr
- ADRB1 (adrenoceptor beta 1): pKi 5.858; gpcr
- HTR1D (5-hydroxytryptamine receptor 1D): pKi 8; gpcr
- HTR1A (5-hydroxytryptamine receptor 1A): pKi 7.9; gpcr
